MAN2C1 (Homo sapiens): relations recorded in MSigDB transcription factor motif sets

MAN2C1 has its expression controlled by PTF1A; STAT6.